Id2, Temporal cortex
Homo sapiens, singleCellBase

Subtypes: Id2_Lamp5; Id2_Lamp5_Crh; Id2_Lamp5_Nmbr; Id2_Lamp5_Nos1; Id2_Nckap5; Id2_Pax6
Papers: Identification of epilepsy-associated neuronal subtypes and gene expression underlying epileptogenesis
Tissue: Temporal cortex

Markers, PMID 33028830 (12):
- CALB2 (calbindin 2)
- COL5A2 (collagen type V alpha 2 chain)
- ID2 (inhibitor of DNA binding 2)
- LAMP5 (lysosome associated membrane protein 5)
- MYO5B (myosin VB)
- PAX6 (paired box 6)
- PDGFD (platelet derived growth factor D)
- RELN (reelin)
- SEMA3C (semaphorin 3C)
- SPOCK1 (SPARC (osteonectin), cwcv and kazal like domains proteoglycan 1)
- SV2C (synaptic vesicle glycoprotein 2C)
- TAFA1 (TAFA chemokine like family member 1)

Markers, PMID 33028830 (14):
CRH, MYO5B, ID2, LAMA3, COL5A2, PAX6, CALB2, SEMA3C, SV2C, LAMP5, RELN, SFRP1, SPOCK1, TAFA1

Markers, PMID 33028830 (12):
- SPOCK1 (SPARC (osteonectin), cwcv and kazal like domains proteoglycan 1)
- SEMA3C (semaphorin 3C)
- PAX6 (paired box 6)
- MYO5B (myosin VB)
- LAMP5 (lysosome associated membrane protein 5)
- LAMA3 (laminin subunit alpha 3)
- TAFA1 (TAFA chemokine like family member 1)
- SV2C (synaptic vesicle glycoprotein 2C)
- CALB2 (calbindin 2)
- ID2 (inhibitor of DNA binding 2)
- RELN (reelin)
- COL5A2 (collagen type V alpha 2 chain)

Markers, PMID 33028830 (15):
CALB2, COL5A2, ID2, NOS1, MYO5B, SEMA3C, LAMP5, SFRP1, SPOCK1, SV2C, LHX6, PAX6, TAFA1, RELN, SULF1

Markers, PMID 33028830 (13):
- COL5A2 (collagen type V alpha 2 chain)
- SYNPR (synaptoporin)
- SV2C (synaptic vesicle glycoprotein 2C)
- SEMA3C (semaphorin 3C)
- SPOCK1 (SPARC (osteonectin), cwcv and kazal like domains proteoglycan 1)
- LAMP5 (lysosome associated membrane protein 5)
- CALB2 (calbindin 2)
- ID2 (inhibitor of DNA binding 2)
- NCKAP5 (NCK associated protein 5)
- MYO5B (myosin VB)
- PAX6 (paired box 6)
- RELN (reelin)
- TAFA1 (TAFA chemokine like family member 1)

Markers, PMID 33028830 (13):
CALB2, COL5A2, GRIN2A, ID2, LAMP5, MYO5B, NXPH1, PAX6, RELN, SEMA3C, SPOCK1, SV2C, TAFA1
